Organism: Mus musculus
Source: DIANA-TarBase v9

Targets supported by HITS-CLIP (3):
Tollip, Camsap2, Krt17

microRNA: mmu-miR-7083-5p
